Asthma
Homo sapiens, Enrichr library Jensen DISEASES

Set type: genes associated with a disease
Resource: http://diseases.jensenlab.org/

Genes (92):
- CARINH (colitis associated IRF1 antisense regulator of intestinal homeostasis)
- SUMF1 (sulfatase modifying factor 1)
- PCDH9 (protocadherin 9)
- ZNF644 (zinc finger protein 644)
- NOTCH4 (notch receptor 4)
- DEUP1 (deuterosome assembly protein 1)
- TAF7 (TATA-box binding protein associated factor 7)
- HLA-DOA (major histocompatibility complex, class II, DO alpha)
- CRB1 (crumbs cell polarity complex component 1)
- ZNF665 (zinc finger protein 665)
- MPP7 (MAGUK p55 scaffold protein 7)
- NDFIP1 (Nedd4 family interacting protein 1)
- DENND1B (DENN domain containing 1B)
- ERO1B (endoplasmic reticulum oxidoreductase 1 beta)
- PRKAA2 (protein kinase AMP-activated catalytic subunit alpha 2)
- CDK2 (cyclin dependent kinase 2)
- RORA (RAR related orphan receptor A)
- CIMIP1 (ciliary microtubule inner protein 1)
- DLEU1 (deleted in lymphocytic leukemia 1)
- IL33R (interleukin 33 receptor)
- MAP3K2 (mitogen-activated protein kinase kinase kinase 2)
- PCDH15 (protocadherin related 15)
- LCE3C (late cornified envelope 3C)
- SLC22A5 (solute carrier family 22 member 5)
- USP38 (ubiquitin specific peptidase 38)
- GSDMA (gasdermin A)
- RAD50 (RAD50 double strand break repair protein)
- PBX2 (PBX homeobox 2)
- ZPBP2 (zona pellucida binding protein 2)
- SLC24A3 (solute carrier family 24 member 3)
- HLA-DQA2 (major histocompatibility complex, class II, DQ alpha 2)
- SYNE2 (spectrin repeat containing nuclear envelope protein 2)
- GSDMB (gasdermin B)
- PDE4D (phosphodiesterase 4D)
- HNMT (histamine N-methyltransferase)
- PYHIN1 (pyrin and HIN domain family member 1)
- IL6R (interleukin 6 receptor)
- TBXT (T-box transcription factor T)
- ANTXR1 (ANTXR cell adhesion molecule 1)
- BRINP1 (BMP/retinoic acid inducible neural specific 1)
- CTNND2 (catenin delta 2)
- GAB1 (GRB2 associated binding protein 1)
- HLA-DQA1 (major histocompatibility complex, class II, DQ alpha 1)
- ACO1 (aconitase 1)
- TUSC3 (tumor suppressor candidate 3)
- VSIR (V-set immunoregulatory receptor)
- NRG1 (neuregulin 1)
- DNAJC1 (DnaJ heat shock protein family (Hsp40) member C1)
- SMAD3 (SMAD family member 3)
- GNGT1 (G protein subunit gamma transducin 1)
- CDH23 (cadherin related 23)
- SCG3 (secretogranin III)
- S100B (S100 calcium binding protein B)
- IL18R1 (interleukin 18 receptor 1)
- HLA-DPA1 (major histocompatibility complex, class II, DP alpha 1)
- IL33 (interleukin 33)
- PRKCE (protein kinase C epsilon)
- HLA-DQB1 (major histocompatibility complex, class II, DQ beta 1)
- ORMDL3 (ORMDL sphingolipid biosynthesis regulator 3)
- KANK1 (KN motif and ankyrin repeat domains 1)
- HLA-DRA (major histocompatibility complex, class II, DR alpha)
- SVEP1 (sushi, von Willebrand factor type A, EGF and pentraxin domain containing 1)
- LRRC3C (leucine rich repeat containing 3C)
- TRPM8 (transient receptor potential cation channel subfamily M member 8)
- PDE9A (phosphodiesterase 9A)
- CPO (carboxypeptidase O)
- PLXNA4 (plexin A4)
- IL13 (interleukin 13)
- SLC30A8 (solute carrier family 30 member 8)
- WDR11 (WD repeat domain 11)
- CSMD1 (CUB and Sushi multiple domains 1)
- C1orf53 (chromosome 1 open reading frame 53)
- PRKG1 (protein kinase cGMP-dependent 1)
- TSBP1 (testis expressed basic protein 1)
- HERC5 (HECT and RLD domain containing E3 ubiquitin protein ligase 5)
- NUCKS1 (nuclear casein kinase and cyclin dependent kinase substrate 1)
- SPATS2L (spermatogenesis associated serine rich 2 like)
- DCLK1 (doublecortin like kinase 1)
- TOP2A (DNA topoisomerase II alpha)
- COL22A1 (collagen type XXII alpha 1 chain)
- IKZF4 (IKAROS family zinc finger 4)
- ANK1 (ankyrin 1)
- USP15 (ubiquitin specific peptidase 15)
- BTNL2 (butyrophilin like 2)
- AGL (amylo-alpha-1,6-glucosidase and 4-alpha-glucanotransferase)
- ZNF28 (zinc finger protein 28)
- IKZF3 (IKAROS family zinc finger 3)
- EMSY (EMSY transcriptional repressor, BRCA2 interacting)
- CNTLN (centlein)
- IL2RB (interleukin 2 receptor subunit beta)
- MAVS (mitochondrial antiviral signaling protein)
- TSLP (thymic stromal lymphopoietin)
